Organism: Homo sapiens
Source: miEAA, miRPathDB WikiPathways mature

microRNAs (8):
- hsa-miR-200b-3p
- hsa-miR-206
- hsa-miR-3692-3p
- hsa-miR-433-3p
- hsa-miR-485-3p
- hsa-miR-548e-5p
- hsa-miR-6083
- hsa-miR-6835-3p

microRNA set: Mitochondrial Gene Expression
